Organism: Caenorhabditis elegans
Source: Gene Ontology annotations
Aspect: molecular function
Evidence codes: IBA biological aspect of ancestor; IEA electronic annotation; ISS sequence or structural similarity

Genes annotated directly (2):
- chs-1: enables, IEA; IBA; ISS PMID:11589574
- chs-2: enables, IEA; IBA; ISS PMID:11589574

GO term: chitin synthase activity
Catalysis of the reaction: UDP-N-acetyl-D-glucosamine + [->4)-N-acetyl-beta-D-glucosaminyl-(1-](n) = UDP + [->4)-N-acetyl-beta-D-glucosaminyl-(1-](n+1).
Identifier: GO:0004100
Parent terms: is a acetylglucosaminyltransferase activity
